# GO0046854 phosphatidylinositol phosphorylation

Organism: Mus musculus
Source: miEAA, miRWalk GO mature

microRNAs (16):
mmu-miR-34b-5p, mmu-miR-15a-5p, mmu-miR-541-5p, mmu-miR-758-3p, mmu-miR-26a-5p, mmu-miR-324-3p, mmu-miR-149-5p, mmu-miR-155-5p, mmu-miR-301b-3p, mmu-let-7b-5p, mmu-miR-297a-5p, mmu-miR-9-5p, mmu-miR-340-5p, mmu-miR-24-3p, mmu-miR-181a-5p, mmu-miR-124-3p
